# isomerase activity

Organism: Macaca mulatta
Source: Gene Ontology annotations
Aspect: molecular function
Further genes annotated only to more specific terms: 352
Evidence codes: IEA electronic annotation

Catalysis of the geometric or structural changes within one molecule. Isomerase is the systematic name for any enzyme of EC class 5.

Genes annotated directly: enables, IEA (56):
A0A1D5QHK7, A0A5F7ZZI9, A0A5F8A0A9, A0A5F8A222, A0A5F8A6W5, A0A5F8AF49, AIP, CWC27, CYP2J2, ECH1, F6PMJ6, F6YD24, FKBP10, FKBP11, FKBP14, FKBP15, FKBP1A, FKBP1B, FKBP2, FKBP3, FKBP4, FKBP5, FKBP6, FKBP7, FKBP8,
FKBP9, FUOM, GALM, GFUS, GPI, HNRNPL, LOC100430373, MMUT, NKTR, pgi, PIN1, PIN4, PPIA, PPIB, PPIC, PPID, PPIE, PPIF, PPIG, PPIH, PPIL1, PPIL2, PPIL3, PPIL4, PPIL6,
PPWD1, RANBP2, RENBP, RPE65, TPI1, TRIM5

Identifier: GO:0016853
Parent terms: is a catalytic activity
Child terms with annotated genes: racemase and epimerase activity (18); cis-trans isomerase activity (49); intramolecular oxidoreductase activity (54); intramolecular transferase activity (28); intramolecular lyase activity (1); peroxynitrite isomerase activity (1); macromolecular conformation isomerase activity (257)
